GO term: NAD+-histone H2BE35 glutamate ADP-ribosyltransferase activity
Species: Homo sapiens
Database: Gene Ontology annotations
Description: Catalysis of the transfer of ADP-ribose groups to the glutamate-35 residue of the N-terminal tail of histone H2B (or an equivalent residue).
Identifier: GO:0140822
Synonyms: NAD+-histone H2B-E35 glutamate ADP-ribosyltransferase activity; NAD+-histone-glutamate ADP-ribosyltransferase activity (H2B-E35 specific)
Parent terms: is a NAD+-protein-glutamate ADP-ribosyltransferase activity
Aspect: molecular function
Evidence codes: ISS sequence or structural similarity

Genes annotated directly (1):
- PARP1 (poly(ADP-ribose) polymerase 1): enables, ISS (part of negative regulation of DNA-templated transcription; part of negative regulation of adipose tissue development; directly negatively regulates histone H2BS36 kinase activity)
